Organism: Sus scrofa
Source: Gene Ontology annotations
Aspect: biological process
Evidence codes: IEA electronic annotation

Genes annotated directly (1):
- FOXC1 (forkhead box C1): involved in, IEA

GO term: paraxial mesoderm formation
The process that gives rise to the paraxial mesoderm. This process pertains to the initial formation of the structure from unspecified parts.
Identifier: GO:0048341
Parent terms: is a mesoderm formation; part of paraxial mesoderm morphogenesis
